Organism: Homo sapiens
Source: Harmonizome dataset GeneRIF Biological Term Annotations
Set type: biological term
Association: gene-biological term associations from literature-supported statements describing functions of genes
Measurement: association by literature curation

Genes (739):
ABCA1, ABCB11, ABCC11, ABCC2, ABCC3, ABCG2, ACAN, ACE, ACE2, ACTA2, ACTG2, ADA, ADAM10, ADAM17, ADAMTS4, ADAMTS5, ADIPOQ, ADIPOR1, ADORA1, ADORA2A, ADORA2B, AGER, AGGF1, AGO2, AGT,
AGTR1, AGTR2, AHSG, AICDA, AIF1, AIMP1, AKR1B1, AKT1, ALB, ALK, ALOX5AP, ALPL, ANGPT1, ANGPT2, ANGPTL2, ANXA5, APCS, APOE, APOH, APP, AQP3, AQP5, AREG, ARG2, ARMS2,
ASB3, ASS1, ATF1, AXL, AZGP1, AZU1, B2M, B4GALT1, BABAM2, BAX, BCL10, BCL2, BCL2A1, BCL2L1, BCL3, BDKRB1, BDKRB2, BGLAP, BIRC2, BIRC3, BIRC5, BMP2, BMP7, BRAF, C3,
C5, CALCA, CALCRL, CAMK2A, CARHSP1, CASP1, CASP10, CASP3, CASP8, CAT, CAV1, CAVIN3, CBX5, CCL1, CCL11, CCL17, CCL2, CCL20, CCL23, CCL26, CCL27, CCL3, CCL4, CCL5, CCL7,
CCN1, CCN2, CCN4, CCNA1, CCND1, CCR1, CCR2, CCR5, CD14, CD163, CD1D, CD2, CD200, CD274, CD276, CD300A, CD300C, CD38, CD40, CD40LG, CD44, CD53, CD58, CD6, CD68,
CD69, CD80, CD83, CD86, CDH5, CDIP1, CDK6, CDKN1A, CDKN1B, CDX2, CEBPB, CERK, CFB, CFLAR, CHI3L1, CHIT1, CHRM2, CHRM3, CHUK, CIRBP, CISH, CLDN2, CLEC10A, CLEC7A, CLIP3,
CLU, CNR2, COL1A1, COL1A2, COL7A1, CREB1, CREBBP, CRH, CRP, CSF1, CSF2, CST3, CTF1, CTLA4, CX3CL1, CX3CR1, CXCL1, CXCL10, CXCL12, CXCL13, CXCL8, CXCR2, CXCR4, CYBB, CYCS,
CYP19A1, DAPK1, DEFB4A, DEFT1P2, DIABLO, DICER1, DIO2, DKK1, DMD, DNAAF10, DNMT1, DOK1, DUOX2, DUSP1, DUSP10, EDN1, EEF2K, EGF, EGFR, EGLN3, EGR1, EGR2, EGR3, EHMT2, EIF2AK2,
ELAVL1, ELK1, ENPP1, EPO, ERBB2, ESR1, ETV6, EZH2, F11R, F2R, F2RL1, F3, FABP4, FANCD2, FAS, FASLG, FCER2, FCGR3A, FGA, FGF2, FLT1, FN1, FOXA2, FOXO1, FOXP3,
FSCN1, FST, FSTL3, FTH1, FTL, FXR1, FYN, GAB2, GAS6, GATA1, GCLC, GGT1, GHRL, GHSR, GJA1, GPT2, GPX3, GRIN2C, GSK3A, GSK3B, GSTP1, GZMA, GZMB, H4C16, HAS1,
HAS2, HAS3, HAVCR2, HBEGF, HCRTR1, HCRTR2, HDAC1, HDAC2, HDAC4, HGF, HIF1A, HLA-A, HLA-B, HLA-DPB1, HLA-DRA, HLA-DRB1, HLA-F, HLA-G, HMBS, HMGB1, HMGCR, HMOX1, HNRNPH1, HNRNPL, HRAS,
HSD11B1, HSD17B1, HSPA1A, HSPA1B, HSPA5, HSPD1, ICAM1, ICOSLG, ID1, IDH2, IDO1, IER3, IFI16, IFN1@, IFNA1, IFNA2, IFNB1, IFNE, IFNG, IFNGR1, IGF1, IGF1R, IGF2, IGFBP3, IGFBP5,
IGHG1, IGKC, IKBKB, IKBKE, IKBKG, IL10, IL11, IL12A, IL12B, IL12RB1, IL12RB2, IL13, IL13RA2, IL15, IL15RA, IL16, IL17A, IL17B, IL17D, IL17F, IL18, IL18R1, IL19, IL1A, IL1B,
IL1R2, IL1RN, IL2, IL20, IL21R, IL22, IL23A, IL23R, IL24, IL25, IL27, IL2RA, IL32, IL33, IL34, IL4, IL5, IL6, IL6R, IL6ST, IL7, IL9, INHBA, INPP5D, INS,
INSR, IRAK1, IRF1, IRF3, IRS1, IRS2, IRS4, ISG15, ITGA1, ITGA4, ITGA5, ITGAL, ITGAM, ITGAV, ITGAX, ITGB1, ITGB1BP1, ITGB2, ITGB3, ITPR1, JAG2, JAK2, JUN, KAT2B, KCNK9,
KDR, KIR2DL4, KIT, KITLG, KLF4, KNG1, KRAS, KRT14, KRT7, LAG3, LAT2, LBP, LCN2, LEP, LEPR, LIF, LILRB1, LIPE, LIPG, LITAF, LRIG1, LRP1, LRRFIP1, LTA, LY96,
LYNX1, MAP2K1, MAP3K11, MAP3K14, MAP3K3, MAP3K5, MAP3K7, MAP3K8, MAP4K4, MAPK1, MAPK14, MAPK3, MAPK8, MAPK9, MAPKAPK2, MAT2A, MBL2, MCL1, MFGE8, MFN2, MIB1, MIF, MIR106A, MIR122, MIR124-1,
MIR126, MIR140, MIR143, MIR145, MIR146A, MIR146B, MIR149, MIR155, MIR17, MIR187, MIR19A, MIR203A, MIR21, MIR23B, MIR27B, MIR346, MKNK1, MMP1, MMP10, MMP12, MMP13, MMP2, MMP3, MMP9, MOK,
MPO, MRPL4, MSLN, MSN, MSX2, MTOR, MUC1, MUC2, MUC5AC, MUC7, MYCN, MYD88, MYLK, NAMPT, NCF1, NCOA1, NCOA2, NFATC1, NFATC2, NFATC4, NFKB1, NFKBIA, NGF, NKX2-1, NLRP1,
NOD2, NOS2, NOS3, NOX1, NPPB, NR1H4, NR4A1, NR4A2, NRDC, NSMAF, NT5E, NUCLEOLIN, OGG1, OLR1, OPTN, OSM, P2RX1, P2RX3, P2RX4, P2RX7, PAEP, PAK4, PAPPA, PAPPA2, PARP1,
PCLAF, PDCD1, PDCD1LG2, PDCD2L, PDCD5, PDGFA, PDGFRB, PDHA1, PDIA3, PDLIM2, PECAM1, PER1, PGF, PGR, PHB1, PIGR, PIK3CA, PIK3CB, PIK3CG, PIM3, PKD2, PLA2G2A, PLA2G2D, PLA2G4C, PLAT,
PLG, PLIN1, PML, PNPLA2, PON1, POSTN, PPARA, PPARD, PPARG, PPARGC1A, PPP2CA, PPP2R1B, PPP4C, PRKAA1, PRKCA, PRKCD, PRKCE, PRKCQ, PRKCZ, PRKD1, PRKN, PRL, PRLR, PRNP, PROCR,
PRTN3, PSIP1, PTEN, PTGER4, PTGS2, PTH, PTK2, PTPN22, PTPN3, PTPRJ, PTTG1, PTX3, RAB5A, RAC1, RAF1, RAMP1, RAMP2, RBM5, REL, RELA, RETN, RGS1, RHOA, RHOB, RIGI,
RIPK1, RNASE3, ROMO1, RORA, RPS19, RPS6KA3, RPS6KA5, RPS6KB1, RUNX1, RXRA, S100A8, S100A9, S100B, S1PR2, SAMD9, SAMHD1, SDC1, SDC4, SELE, SELENOS, SELL, SERPINA1, SERPINB4, SERPINE1, SERPINF1,
SETD7, SFTPA1, SFTPD, SH2B3, SHBG, SHC1, SIRPA, SIRT1, SLC1A2, SLC25A1, SLC2A5, SLC5A1, SLC5A8, SLC8A1, SLC8A3, SLC9A3, SLURP1, SMAD4, SMN1, SMPD1, SMPD3, SNAI1, SNAI2, SNCA, SOCS1,
SOCS3, SOD1, SOD2, SOD3, SORT1, SP1, SP3, SP7, SPHK1, SPP1, SRC, ST18, ST2, ST8SIA1, STAT1, STAT3, STAT6, STING1, STK39, STXBP6, SULT1E1, SYVN1, TAB2, TAB3, TAC1,
TACR1, TANK, TAP1, TBP, TBX21, TCAP, TET1, TF, TFF3, TFG, TFPI, TFRC, TGFB1, TGFB2, TGFB3, TGFBR1, TGIF1, TGM2, TH, THRIL, TICAM1, TIMP3, TLR2, TLR3, TLR4,
TLR5, TLR7, TLR8, TLR9, TNC, TNF, TNFAIP3, TNFRSF10A, TNFRSF10B, TNFRSF11A, TNFRSF11B, TNFRSF1A, TNFRSF1B, TNFRSF4, TNFRSF6B, TNFRSF9, TNFSF10, TNFSF11, TNFSF12, TNFSF4, TNIP1, TNK1, TOB2, TP53, TP63,
TP73, TPSAB1, TRA, TRADD, TRAF2, TRAF5, TRAF6, TRAF7, TREM1, TRIM28, TRIM8, TRPC3, TRPM2, TRPM8, TSLP, TWIST1, UBD, UCN, UCN2, UCN3, USP14, USP4, USP48, USP7, VASP,
VCAM1, VDR, VEGFA, VEGFC, VHL, WNT5A, WWTR1, XAF1, XBP1, XIAP, XPO1, YWHAE, ZBTB16, ZFP36

Set: tnfalpha
